chloride channel complex
Drosophila melanogaster, Gene Ontology annotations

An ion channel complex through which chloride ions pass.

Identifier: GO:0034707
Parent terms: is a monoatomic ion channel complex
Child terms with annotated genes: histamine-gated chloride channel complex (2)
Aspect: cellular component
Evidence codes: IBA biological aspect of ancestor

Genes annotated directly (1):
- ClC-b (Chloride channel-b): part of, IBA

Further genes annotated to more specific terms (2):
- ort (ora transientless)
- HisCl1 (Histamine-gated chloride channel subunit 1)
